GO term: tRNA (cytidine(34)-2'-O-ribose)-methyltransferase activity
Species: Drosophila melanogaster
Database: Gene Ontology annotations
Description: Catalysis of the reaction: cytidine(34) in tRNA + S-adenosyl-L-methionine = 2'-O-methylcytidine(34) in tRNA + H+ + S-adenosyl-L-homocysteine.
Identifier: GO:0141098
Synonyms: tRNA (cytidine 34-2'-O)-methyltransferase activity; tRNA (cytidine(34)-2'-O)-methyltransferase activity
Parent terms: is a tRNA (cytidine) methyltransferase activity
Aspect: molecular function
Evidence codes: IBA biological aspect of ancestor; IEA electronic annotation; IMP mutant phenotype

Genes annotated directly (2):
- Trm7-32 (tRNA methyltransferase 7-32): enables, IBA
- Trm7-34 (tRNA methyltransferase 7-34): enables, IMP PMID:31943105; IBA; IEA
